MRPS9
Homo sapiens, Enrichr library BioPlex 2017

Set type: proteins that physically interact with the named protein or belong to its complex
Resource: http://bioplex.hms.harvard.edu/

Genes (37):
STRBP, HNRNPA1, RPL6, MRPS15, U2AF2, ZNF574, MRPS11, RRS1, ZBTB48, ZC3HAV1, PDGFB, RPS8, E4F1, ZC3H3, MRPS34, MRPS27, BHLHA15, NOL12, MRPS2, ZNF331, MRPS31, CCDC59, ZNF2, ZNF169, ZNF707,
ZNF550, TRA2A, CDX1, RBM42, AURKAIP1, NOP53, MRPS5, TRMT10B, RPL18, KBTBD7, SNRNP70, FGF8
